Organism: Homo sapiens
Source: Enrichr library Rare Diseases AutoRIF Gene Lists
Set type: genes associated with a disease
Resource: https://amp.pharm.mssm.edu/geneshot/

Genes (35):
- ZNF827 (zinc finger protein 827)
- AIRE (autoimmune regulator)
- FRG1 (FSHD region gene 1)
- EHMT1 (euchromatic histone lysine methyltransferase 1)
- SORCS2 (sortilin related VPS10 domain containing receptor 2)
- CAPN3 (calpain 3)
- GJA5 (gap junction protein alpha 5)
- SKI (SKI proto-oncogene)
- YWHAE (tyrosine 3-monooxygenase/tryptophan 5-monooxygenase activation protein epsilon)
- OTUD4 (OTU deubiquitinase 4)
- CHD7 (chromodomain helicase DNA binding protein 7)
- MMAA (metabolism of cobalamin associated A)
- FIP1L1 (factor interacting with PAPOLA and CPSF1)
- PIGG (phosphatidylinositol glycan anchor biosynthesis class G (EMM blood group))
- HELT (helt bHLH transcription factor)
- SMAD1 (SMAD family member 1)
- SLC25A4 (solute carrier family 25 member 4)
- TBX1 (T-box transcription factor 1)
- FAT1 (FAT atypical cadherin 1)
- HAND2 (heart and neural crest derivatives expressed 2)
- ANAPC10 (anaphase promoting complex subunit 10)
- INS (insulin)
- AKAP10 (A-kinase anchoring protein 10)
- PTER (phosphotriesterase related)
- PKD2 (polycystin 2, transient receptor potential cation channel)
- RASGEF1B (RasGEF domain family member 1B)
- ABCE1 (ATP binding cassette subfamily E member 1)
- CRMP1 (collapsin response mediator protein 1)
- NOTCH1 (notch receptor 1)
- LZTR1 (leucine zipper like post translational regulator 1)
- DUX4 (double homeobox 4)
- ERCC4 (ERCC excision repair 4, endonuclease catalytic subunit)
- ULK1 (unc-51 like autophagy activating kinase 1)
- C3 (complement C3)
- TLR2 (toll like receptor 2)

Gene list: Chromosome 4 monosomy 4q
